Organism: Rattus norvegicus
Source: Wikipathways, Enrichment Map gene sets

Genes (113):
- Adipoq (adiponectin, C1Q and collagen domain containing)
- Agpat2 (1-acylglycerol-3-phosphate O-acyltransferase 2)
- Agt (angiotensinogen)
- Ahr (aryl hydrocarbon receptor)
- Asip (agouti signaling protein)
- Bmp1 (bone morphogenetic protein 1)
- Bmp2 (bone morphogenetic protein 2)
- Bmp3 (bone morphogenetic protein 3)
- Bmp4 (bone morphogenetic protein 4)
- Bscl2 (BSCL2 lipid droplet biogenesis associated, seipin)
- Cdkn1a (cyclin-dependent kinase inhibitor 1A)
- Cebpb (CCAAT/enhancer binding protein beta)
- Cebpd (CCAAT/enhancer binding protein delta)
- Celf1 (CUGBP, Elav-like family member 1)
- Cfd (complement factor D)
- Cisd1 (CDGSH iron sulfur domain 1)
- Cntfr (ciliary neurotrophic factor receptor)
- Cyp26a1 (cytochrome P450, family 26, subfamily a, polypeptide 1)
- Cyp26b1 (cytochrome P450, family 26, subfamily b, polypeptide 1)
- Dlk1 (delta like non-canonical Notch ligand 1)
- Dvl1 (dishevelled segment polarity protein 1)
- E2f1 (E2F transcription factor 1)
- Ebf1 (EBF transcription factor 1)
- Egr2 (early growth response 2)
- Epas1 (endothelial PAS domain protein 1)
- Fas (Fas cell surface death receptor)
- Foxc2 (forkhead box C2)
- Foxo1 (forkhead box O1)
- Frzb (frizzled-related protein)
- Gadd45a (growth arrest and DNA-damage-inducible, alpha)
- Gadd45b (growth arrest and DNA-damage-inducible, beta)
- Gata2 (GATA binding protein 2)
- Gata3 (GATA binding protein 3)
- Gata4 (GATA binding protein 4)
- Gdf10 (growth differentiation factor 10)
- Gh1 (growth hormone 1)
- Gtf3a (general transcription factor III A)
- Hif1a (hypoxia inducible factor 1 subunit alpha)
- Hmga1 (high mobility group AT-hook 1)
- Hnf1a (HNF1 homeobox A)
- Id3 (inhibitor of DNA binding 3)
- Igf1 (insulin-like growth factor 1)
- Il6 (interleukin 6)
- Il6st (interleukin 6 cytokine family signal transducer)
- Ins2 (insulin 2)
- Irs2 (insulin receptor substrate 2)
- Klf15 (KLF transcription factor 15)
- Klf5 (KLF transcription factor 5)
- Klf6 (KLF transcription factor 6)
- Lep (leptin)
- Lif (LIF, interleukin 6 family cytokine)
- Lifr (LIF receptor subunit alpha)
- Lipe (lipase E, hormone sensitive type)
- Lmna (lamin A/C)
- Lpin1 (lipin 1)
- Lpin3 (lipin 3)
- Lpl (lipoprotein lipase)
- Mbnl1 (muscleblind-like splicing regulator 1)
- Mef2a (myocyte enhancer factor 2a)
- Mef2b (myocyte enhancer factor 2B)
- Mef2c (myocyte enhancer factor 2C)
- Mef2d (myocyte enhancer factor 2D)
- Mif (macrophage migration inhibitory factor)
- Mixl1 (Mix paired-like homeobox 1)
- Nampt (nicotinamide phosphoribosyltransferase)
- Ncoa1 (nuclear receptor coactivator 1)
- Ncoa2 (nuclear receptor coactivator 2)
- Ncor1 (nuclear receptor co-repressor 1)
- Ncor2 (nuclear receptor co-repressor 2)
- Ndn (necdin, MAGE family member)
- Necab3 (N-terminal EF-hand calcium binding protein 3)
- Nr1h3 (nuclear receptor subfamily 1, group H, member 3)
- Nr2f1 (nuclear receptor subfamily 2, group F, member 1)
- Nr3c1 (nuclear receptor subfamily 3, group C, member 1)
- Nrip1 (nuclear receptor interacting protein 1)
- Osm (oncostatin M)
- Pck1 (phosphoenolpyruvate carboxykinase 1)
- Pck2 (phosphoenolpyruvate carboxykinase 2 (mitochondrial))
- Plin1 (perilipin 1)
- Plin2 (perilipin 2)
- Pnpla3 (patatin like domain 3, 1-acylglycerol-3-phosphate O-acyltransferase)
- Ppara (peroxisome proliferator activated receptor alpha)
- Ppard (peroxisome proliferator-activated receptor delta)
- Pparg (peroxisome proliferator-activated receptor gamma)
- Ppargc1a (PPARG coactivator 1 alpha)
- Prlr (prolactin receptor)
- Ptgis (prostaglandin I2 synthase)
- Rara (retinoic acid receptor, alpha)
- Rb1 (RB transcriptional corepressor 1)
- Rbl1 (RB transcriptional corepressor like 1)
- Rbl2 (RB transcriptional corepressor like 2)
- Retn (resistin)
- Rxra (retinoid X receptor alpha)
- Rxrg (retinoid X receptor gamma)
- Scd (stearoyl-CoA desaturase)
- Serpine1 (serpin family E member 1)
- Sfrp4 (secreted frizzled-related protein 4)
- Slc2a4 (solute carrier family 2 member 4)
- Socs1 (suppressor of cytokine signaling 1)
- Socs3 (suppressor of cytokine signaling 3)
- Spock1 (sparc/osteonectin, cwcv and kazal like domains proteoglycan 1)
- Srebf1 (sterol regulatory element binding transcription factor 1)
- Stat3 (signal transducer and activator of transcription 3)
- Stat5a (signal transducer and activator of transcription 5A)
- Stat5b (signal transducer and activator of transcription 5B)
- Tgfb1 (transforming growth factor, beta 1)
- Tnf (tumor necrosis factor)
- Trib3 (tribbles pseudokinase 3)
- Twist1 (twist family bHLH transcription factor 1)
- Ucp1 (uncoupling protein 1)
- Wnt5b (Wnt family member 5B)
- Wwtr1 (WW domain containing transcription regulator 1)
- Zmpste24 (zinc metallopeptidase STE24)

Pathway: Adipogenesis
Identifier: WP155
